ZNF248 (zinc finger protein 248)
Homo sapiens, ChEA3 tissue library, liver

Content: genes co-expressed with the factor in samples of this tissue

Co-expressed genes (300):
ANAPC4, MSANTD2, ZNF558, ZNF177, CEP95, ZNF224, CCNL2, TIA1, PRPF39, RBM6, ACIN1, ZNF160, FNBP4, SRSF11, LUC7L3, TMEM50B, RBM5, CDRT4, RGPD6, TBC1D3K, ZBTB40, NRDC, OFD1, STX16, PRSS46P,
HERC2P9, ATAT1, GOLGA8B, GOLGA6L4, RBM39, PNN, AHSA2P, MIS12, NPIPA1, ZNF334, WDR27, PPP4R3A, ZNF211, PABPN1, PHF10, CENATAC, AP1G2, HSP90B1, CEACAM19, DRAXINP1, DDX42, CRELD1, CAPRIN2, DNAJB11, ZNF182,
FAM9A, MIA-RAB4B, LRRC39, SUPT7L, PDCL3P4, ZNF75D, WASH2P, ZNF44, GOLGA8A, DCAF5, NPHP3, NKTR, MANF, PCGF3, CPT1B, GOLGA6L9, POLI, MAGED4B, SMG1P7, HSPA5, ZNF83, WASH6P, ZNF761, ZNF202, SLC1A3,
METTL3, ZNF875, RP11-228M15.1, SF3B1, INTS3, PDIA4, ZNF251, ZSCAN4, PPP1R21, CDK5RAP3, TOP3B, TTC17, RFPL3S, ZNF266, COL4A5, POLG2, RSRP1, SUGP2, ADCY10P1, DDX17, POGZ, TSPYL2, THOC1, PHF8, PDIA3,
AC013268.3, CRYGS, OR8Q1P, CATSPERH, ASXL1, PNISR, NAP1L4P1, SLC25A36, GTF2IP1, SRRM5, YTHDC1, SLC35E2B, BRICD5, PRDM10, GAS2L1P2, HERPUD1, ZRANB2, CH17-248H7.2, S100A13, ZNF419, ZNF195, NSUN5P1, CHKA, RP11-420K14.1, MYRFL,
FAM193B, PDIA6, GUCA1B, BTAF1, ZNF432, TRIM52, ZNF547, RAB17, RP11-488L18.4, HYOU1, VN1R51P, MOV10, SMARCA1, RFX6, CXCL17, CBX3P6, PKP4, ZMYM3, PRPS1P2, FAM111A, CREBZF, KCND1, MSTO1, SLC9A7, ZNF337,
ZNF225, GPBP1L1, HNRNPDL, NFRKB, TUT4, TBC1D3B, GGTLC5P, GNB3, CTD-2503O16.1, TTC14, ZACN, EGFL8, MYSM1, RPS6KB1, WASH5P, MS4A18, CLCN6, BRD8, SLC25A29, ZNF10, TAS2R6P, GRIPAP1, RP11-417L14.1, STT3B, HP1BP3,
WSB1, CRELD2, MALT1, COL4A6, HNRNPH3, CDK11A, RP5-981L23.2, CAPN12, S100A1, HNRNPD, OCRL, ZNF671, IL37, PLEKHH1, GGTLC3, FOXJ3, TSC1, HERC2P3, ZNF204P, PUM2, GGA3, ZC3H11A, PAXBP1, ZNF133, DMTF1,
ANO9, HSPBAP1, TBC1D3L, AP000347.2, ERP44, NFATC2IP, PAPOLA, RFPL3, LGI4, SEC31A, NPIPA7, HERC2P2, LUC7L, RP11-134F2.8, OTX2, OSBPL2, ZC3H7A, GNRH1, EBF4, NPIPB3, SNRNP70, AGAP4, PARP6, MAGED1, AC226119.4,
DNAJC10, NAPB, ATP2A2, HNRNPA1P64, RPL39P36, CNKSR1, MSTO2P, RP11-114H24.2, RBM25, ZNF663P, ZNF514, NCBP3, ZNF354A, ZBTB5, PGF, ZNF304, ENPP7P11, IKZF4, LMBR1L, KHDC4, RCBTB1, PHF1, SKIC2, CLK2, ZSCAN12P1,
USP48, FAM219B, STT3A, TARDBP, AKAP17A, SPG7, EFCAB7, UBE2FP3, MOSPD1, EDA2R, APOOP4, RP11-166B2.1, NAIP, SCMH1, CYP4F25P, MST1, ZNF223, AFG3L1P, MDM2, DOCK3, CNOT3, CCDC14, WDR59, XXBAC-B562F10.11, NR2C2,
PHKA2, RP4-614C10.1, HERC2P7, MERTK, RAB15, SEL1L, ZNF165, MTHFSD, CLK4, CLSTN3, HNRNPA3, PIGG, SRSF5, ZNF318, DMAP1, SNRNP48, TRIM27, BCORL1, OGA, CLDN18, ATG4B, FOXA1, PBX2, ERAS, GABRA4
